Congenital musculoskeletal anomalies
Homo sapiens, Enrichr library DisGeNET

Set type: genes associated with a disease
Resource: https://www.disgenet.org

Genes (9):
- TGFBR2 (transforming growth factor beta receptor 2)
- PAX3 (paired box 3)
- TMCO1 (transmembrane and coiled-coil domains 1)
- TGFB2 (transforming growth factor beta 2)
- SKI (SKI proto-oncogene)
- ABL1 (ABL proto-oncogene 1, non-receptor tyrosine kinase)
- DCTN6 (dynactin subunit 6)
- FOXC2 (forkhead box C2)
- RARG (retinoic acid receptor gamma)
